Keratoconjunctivitis
Homo sapiens, Enrichr library DisGeNET

Set type: genes associated with a disease
Resource: https://www.disgenet.org

Genes (12):
- PLG (plasminogen)
- TSLP (thymic stromal lymphopoietin)
- MUC5AC (mucin 5AC, oligomeric mucus/gel-forming)
- TLR2 (toll like receptor 2)
- IFNG (interferon gamma)
- IFNB1 (interferon beta 1)
- HLCS (holocarboxylase synthetase)
- BTD (biotinidase)
- THBS1 (thrombospondin 1)
- MUC1 (mucin 1, cell surface associated)
- MUC16 (mucin 16, cell surface associated)
- AIRE (autoimmune regulator)
